ecdysteroid metabolic process (GO:0045455)
Drosophila melanogaster, FlyEnrichr library GO Biological Process GeneRIF

Set type: genes linked to the term through PubMed papers that mention both

Genes (14):
- Eip74EF (Ecdysone-induced protein 74EF)
- Ada (Adenosine deaminase)
- wts (warts)
- prd (paired)
- EcR (Ecdysone receptor)
- Gclc (Glutamate-cysteine ligase catalytic subunit)
- mir-125 (mir-125 stem loop)
- Sgs3 (Salivary gland secretion 3)
- DopEcR (Dopamine/Ecdysteroid receptor)
- ftz-f1 (ftz transcription factor 1)
- N (Notch)
- chinmo (Chronologically inappropriate morphogenesis)
- ban
- yki (yorkie)
